# SNHG10

Organism: Homo sapiens
Source: miEAA, NPInter precursor

microRNAs (2):
hsa-mir-29c, hsa-mir-6807
